increased circulating pituitary hormone level
Mus musculus (genes given as human orthologs), Harmonizome dataset MPO Gene-Phenotype Associations

greater than expected concentration of any of the pituitary hormones in the blood (Mammalian Phenotype Ontology, MP_0005117)

Link: http://www.informatics.jax.org/searches/Phat.cgi?id=MP:0005117
Set type: phenotype
Association: gene-phenotype associations from phenotyping studies of knockout mice
Measurement: association by various assays depending on phenotype

Genes (81):
- ADRA1B (adrenoceptor alpha 1B)
- ADRM1 (ADRM1 26S proteasome ubiquitin receptor)
- AFP (alpha fetoprotein)
- AGTR2 (angiotensin II receptor type 2)
- AR (androgen receptor)
- BCL2L2 (BCL2 like 2)
- BGLAP (bone gamma-carboxyglutamate protein)
- CDKN2D (cyclin dependent kinase inhibitor 2D)
- CHST8 (carbohydrate sulfotransferase 8)
- CNR1 (cannabinoid receptor 1)
- CORT (cortistatin)
- CPE (carboxypeptidase E)
- CYP11A1 (cytochrome P450 family 11 subfamily A member 1)
- CYP11B2 (cytochrome P450 family 11 subfamily B member 2)
- CYP19A1 (cytochrome P450 family 19 subfamily A member 1)
- DHH (desert hedgehog signaling molecule)
- DIO2 (iodothyronine deiodinase 2)
- DIO3 (iodothyronine deiodinase 3)
- DRD2 (dopamine receptor D2)
- DUOX2 (dual oxidase 2)
- ESR1 (estrogen receptor 1)
- ESR2 (estrogen receptor 2)
- FANCL (FA complementation group L)
- FGF21 (fibroblast growth factor 21)
- FOXA1 (forkhead box A1)
- FOXE1 (forkhead box E1)
- FOXO3 (forkhead box O3)
- FSHB (follicle stimulating hormone subunit beta)
- FSHR (follicle stimulating hormone receptor)
- GABBR1 (gamma-aminobutyric acid type B receptor subunit 1)
- GDF9 (growth differentiation factor 9)
- GHR (growth hormone receptor)
- GNRH1 (gonadotropin releasing hormone 1)
- GPR3 (G protein-coupled receptor 3)
- GRID2 (glutamate ionotropic receptor delta type subunit 2)
- HNF1A (HNF1 homeobox A)
- HOXA5 (homeobox A5)
- HTR2C (5-hydroxytryptamine receptor 2C)
- IGF1 (insulin like growth factor 1)
- INHA (inhibin subunit alpha)
- INHBA (inhibin subunit beta A)
- INHBB (inhibin subunit beta B)
- KIT (KIT proto-oncogene, receptor tyrosine kinase)
- LAMA2 (laminin subunit alpha 2)
- LHCGR (luteinizing hormone/choriogonadotropin receptor)
- LHX9 (LIM homeobox 9)
- LMNA (lamin A/C)
- MC2R (melanocortin 2 receptor)
- MEX3C (mex-3 RNA binding family member C)
- MRC1 (mannose receptor C-type 1)
- NCOA1 (nuclear receptor coactivator 1)
- NKX2-1 (NK2 homeobox 1)
- NOS1 (nitric oxide synthase 1)
- NOS2 (nitric oxide synthase 2)
- NPC1 (NPC intracellular cholesterol transporter 1)
- NR3C1 (nuclear receptor subfamily 3 group C member 1)
- NTRK2 (neurotrophic receptor tyrosine kinase 2)
- PAX8 (paired box 8)
- PCYT1B (phosphate cytidylyltransferase 1B, choline)
- PGR (progesterone receptor)
- PLK4 (polo like kinase 4)
- PRLR (prolactin receptor)
- PSEN1 (presenilin 1)
- PTDSS2 (phosphatidylserine synthase 2)
- PTGS2 (prostaglandin-endoperoxide synthase 2)
- SIX5 (SIX homeobox 5)
- SST (somatostatin)
- SSTR2 (somatostatin receptor 2)
- STAT5B (signal transducer and activator of transcription 5B)
- TAF4B (TATA-box binding protein associated factor 4b)
- TG (thyroglobulin)
- THRA (thyroid hormone receptor alpha)
- THRB (thyroid hormone receptor beta)
- TLR2 (toll like receptor 2)
- TPO (thyroid peroxidase)
- TSHR (thyroid stimulating hormone receptor)
- UCN2 (urocortin 2)
- UTP14C (UTP14C small subunit processome component)
- VDR (vitamin D receptor)
- XPA (XPA, DNA damage recognition and repair factor)
- ZMPSTE24 (zinc metallopeptidase STE24)
